# nicotinamide N-methyltransferase activity (GO:0008112)

Organism: Homo sapiens
Source: miEAA, GO Annotations indirect mature

microRNAs (10):
- hsa-miR-124-3p
- hsa-miR-1304-5p
- hsa-miR-3614-5p
- hsa-miR-377-5p
- hsa-miR-4433a-3p
- hsa-miR-4768-3p
- hsa-miR-6086
- hsa-miR-6500-3p
- hsa-miR-6765-5p
- hsa-miR-98-5p
